# tubulin complex assembly

Organism: Homo sapiens
Source: Harmonizome dataset GO Biological Process Annotations 2023
Set type: biological process
Association: gene-biological process associations from curated gene annotations
Measurement: association by literature curation

The aggregation and bonding together of alpha- and beta-tubulin to form a tubulin heterodimer. (Gene Ontology, GO_0007021)

Genes (7):
TBCA, TBCC, TBCD, TBCE, TBCEL, TCP1, VBP1

Link: http://amigo.geneontology.org/amigo/term/GO_0007021
